GO term: guanine phosphoribosyltransferase activity
Species: Saccharomyces cerevisiae S288C
Database: Gene Ontology annotations
Description: Catalysis of the reaction: GMP + diphosphate = guanine + 5-phospho-alpha-D-ribose 1-diphosphate.
Identifier: GO:0052657
Parent terms: is a purine phosphoribosyltransferase activity
Aspect: molecular function
Evidence codes: IEA electronic annotation

Genes annotated directly (1):
- HPT1 (hypoxanthine phosphoribosyltransferase): enables, IEA
